# T99-Vena-Cava Male 4W

Organism: Rattus norvegicus
Source: Enrichr library MoTrPAC 2023
Set type: genes responding to endurance training in rat tissues
Resource: https://motrpac-data.org/

Up-regulated or higher (16):
AABR07005775.1, AABR07044416.2, AABR07051562.1, Actn3, Cacna1s, Gucy2g, Hnf1b, Igfn1, LOC108348081, Myh1, Myh3, Myl11, Ryr1, Slc5a1, Tnnc2, Tnni2

Down-regulated or lower (10):
Cyp7a1, Elmod1, Inpp5b, Jhy, Marco, Mmp12, St8sia3, Sult2a2, Tlx2, Ttc36
